Complement component 2 deficiency
Homo sapiens, Enrichr library Rare Diseases AutoRIF ARCHS4 Predictions

Set type: genes associated with a disease
Resource: https://amp.pharm.mssm.edu/geneshot/

Genes (200):
HSD17B6, INHBC, XXBAC-BPG116M5.17, RARRES2, HPD, CYP8B1, GRN, ALB, ACOX2, C8A, CYP4A22, AGXT, AKR1C4, BAAT, CFHR2, CFHR1, C1S, CYP2C18, KNG1, SLC22A1, SERPINC1, F7, PLG, ADH1B, EPHX1,
SERPING1, CYP2D6, CD302, SEC16B, CFHR3, C8B, A1CF, HAO2, RXRA, SERPINA4, EHHADH, HGFAC, MGAT1, MTND4P20, SERPINA1, UROC1, APOC3, CTDSP1, FCN2, C3P1, C1RL, POR, ADH1A, NUCB1, PON1,
AGT, GLYCTK, SERPINA11, LPA, STAT6, CYP4F2, ACOT12, SELENOP, GNMT, CYP2C9, A1BG, RBP5, ACAA1, IL13RA1, AOX1, OTC, CFHR5, HGD, C6, FCGRT, C4A, TAT, BCL3, MBL2, APOA5,
PCK2, BHMT2, NR1I2, ADH1C, ACSM5, C3, SLC22A7, ABCB4, MAT1A, GBP7, VTN, MST1, UGT1A4, FMO3, ADH4, CYP2A6, GLYAT, TMPRSS6, UGT2B4, AFM, G6PC1, C4B, C5, CFHR4, F9,
ORM2, ACSM2A, C2, SDS, F13B, VNN1, HAO1, SLC2A2, UGT2B7, UGT2B10, GJB1, SLCO1B1, CFB, ACSM2B, ABCG8, F2, SERPIND1, SERPINF2, AGXT2, CYP4A11, ANG, SLC10A1, ORM1, APOC1, BHMT,
A2M, CYP2C8, F12, ITIH2, ACSL1, CFI, DPYS, FGL1, PCK1, C4BPA, ADH6, ITIH4, SERPINA7, TNFRSF14, HPX, FGG, CFH, ARG1, CYP4F3, C1R, CPB2, ALDH4A1, FTCD, RP5-966M1.6, NR1H4,
APOH, H6PD, HNMT, GYS2, FGB, HP, F11, ABCB11, HRG, TMEM176A, GCKR, AADAC, ITIH3, PAH, PROC, ANGPTL3, SAA4, HPN, SLC25A47, TMT1A, F5, CCL15-CCL14, CES1, APOC2, SLC28A1,
ASGR2, FMO5, SLC38A3, SLCO2B1, HPR, CYP2E1, CTSZ, APCS, PRODH2, LRG1, TDO2, PGLYRP2, TF, TYMP, RP4-608O15.3, FGA, ITIH1, C9, AMBP, AMDHD1, CYP27A1, SLC15A3, APOF, APOC4-APOC2, PLGLB2
